Organism: Candida dubliniensis CD36
Source: Gene Ontology annotations
Aspect: cellular component
Evidence codes: IEA electronic annotation

Genes annotated directly (3):
- CD36_50310 (ribonuclease): part of, IEA
- RFA2 (Rfa2p): part of, IEA
- RPP2B (ribosomal protein P2): part of, IEA

GO term: RNA polymerase I complex
RNA polymerase I, one of three nuclear DNA-directed RNA polymerases found in all eukaryotes, is a multisubunit complex; typically it produces rRNAs. Two large subunits comprise the most conserved portion including the catalytic site and share similarity with other eukaryotic and bacterial multisubunit RNA polymerases. The remainder of the complex is composed of smaller subunits (generally ten or more), some of which are also found in RNA polymerase III and others of which are also found in RNA polymerases II and III. Although the core is competent to mediate ribonucleic acid synthesis, it requires additional factors to select the appropriate template.
Identifier: GO:0005736
Synonyms: DNA-directed RNA polymerase I complex
Parent terms: is a DNA-directed RNA polymerase complex; is a nuclear protein-containing complex; part of nucleolus
